Set: Stress Disorders, Post-Traumatic
Species: Homo sapiens
Database: Enrichr library PhenGenI Association 2021
Set type: genes mapped to variants associated with a trait
Resource: https://www.ncbi.nlm.nih.gov/gap/phegeni

Genes (102):
- CCRL2 (C-C motif chemokine receptor like 2)
- DPP6 (dipeptidyl peptidase like 6)
- YDJC (YdjC chitooligosaccharide deacetylase homolog)
- NPM1P10 (nucleophosmin 1 pseudogene 10)
- RPL13AP25 (ribosomal protein L13a pseudogene 25)
- USP13 (ubiquitin specific peptidase 13)
- CTSC (cathepsin C)
- ANKRD55 (ankyrin repeat domain 55)
- PCDH7 (protocadherin 7)
- TRMT9B (tRNA methyltransferase 9B (putative))
- SCFD2 (sec1 family domain containing 2)
- CYYR1 (cysteine and tyrosine rich 1)
- NDST4 (N-deacetylase and N-sulfotransferase 4)
- ZNF407 (zinc finger protein 407)
- LOC101928174
- MTND5P13 (MT-ND5 pseudogene 13)
- PSMC1P3 (proteasome 26S subunit, ATPase 1 pseudogene 3)
- HACE1 (HECT domain and ankyrin repeat containing E3 ubiquitin protein ligase 1)
- ERCC4 (ERCC excision repair 4, endonuclease catalytic subunit)
- GAPDHP21 (glyceraldehyde 3 phosphate dehydrogenase pseudogene 21)
- HCFC2P1 (host cell factor C2 pseudogene 1)
- LOC100128714
- ZMAT3 (zinc finger matrin-type 3)
- OTOR (otoraplin)
- KAT2B (lysine acetyltransferase 2B)
- NDRG1 (N-myc downstream regulated 1)
- GABRB2 (gamma-aminobutyric acid type A receptor subunit beta2)
- GABBR2 (gamma-aminobutyric acid type B receptor subunit 2)
- PRKCA (protein kinase C alpha)
- KCNA5 (potassium voltage-gated channel subfamily A member 5)
- AKT3 (AKT serine/threonine kinase 3)
- CCDC116 (coiled-coil domain containing 116)
- PCSK2 (proprotein convertase subtilisin/kexin type 2)
- LMNTD1 (lamin tail domain containing 1)
- ARHGAP42 (Rho GTPase activating protein 42)
- ZNF549 (zinc finger protein 549)
- NDUFB3P5 (NADH:ubiquinone oxidoreductase subunit B3 pseudogene 5)
- LINC02903 (long independently transcribed non-coding RNA 2903)
- TRPS1 (transcriptional repressor GATA binding 1)
- LGR6 (leucine rich repeat containing G protein-coupled receptor 6)
- UNC13C (unc-13 homolog C)
- LOC102724297
- CYRIB (CYFIP related Rac1 interactor B)
- RPL18P7 (ribosomal protein L18 pseudogene 7)
- CSMD1 (CUB and Sushi multiple domains 1)
- KCNQ1 (potassium voltage-gated channel subfamily Q member 1)
- KCNA1 (potassium voltage-gated channel subfamily A member 1)
- TBC1D2 (TBC1 domain family member 2)
- RPL18P1 (ribosomal protein L18 pseudogene 1)
- ATP5MC2P2 (ATP5MC2 pseudogene 2)
- MIR3166 (microRNA 3166)
- ATP10B (ATPase phospholipid transporting 10B (putative))
- RNF220 (ring finger protein 220)
- ADAMTS1 (ADAM metallopeptidase with thrombospondin type 1 motif 1)
- NCF2 (neutrophil cytosolic factor 2)
- CD93 (CD93 molecule)
- POGK (pogo transposable element derived with KRAB domain)
- MYCBP2-AS1 (MYCBP2 antisense RNA 1)
- MAPRE1P2 (MAPRE1 pseudogene 2)
- SPANXA2-OT1 (SPANXA2 overlapping transcript 1)
- FHAD1 (forkhead associated phosphopeptide binding domain 1)
- SLC4A5 (solute carrier family 4 member 5)
- TLL1 (tolloid like 1)
- HDHD3 (haloacid dehalogenase like hydrolase domain containing 3)
- SIPA1L2 (signal induced proliferation associated 1 like 2)
- MIR5007 (microRNA 5007)
- KIF20B (kinesin family member 20B)
- LINC01499 (long independently transcribed non-coding RNA 1499)
- TMEM252 (transmembrane protein 252)
- SDC2 (syndecan 2)
- UST (uronyl 2-sulfotransferase)
- CNN2P10 (calponin 2 pseudogene 10)
- HINFP (histone H4 transcription factor)
- GRID1 (glutamate ionotropic receptor delta type subunit 1)
- SHISA9 (shisa family member 9)
- PTPRVP (protein tyrosine phosphatase receptor type V, pseudogene)
- CLPP (caseinolytic mitochondrial matrix peptidase proteolytic subunit)
- TNFSF13B (TNF superfamily member 13b)
- VN1R57P (vomeronasal 1 receptor 57 pseudogene)
- SLC6A20 (solute carrier family 6 member 20)
- RPL32P20 (ribosomal protein L32 pseudogene 20)
- PRTFDC1 (phosphoribosyl transferase domain containing 1)
- POM121L12 (POM121 transmembrane nucleoporin like 12)
- MTPN (myotrophin)
- ZWINT (ZW10 interacting kinetochore protein)
- ACER1 (alkaline ceramidase 1)
- EIF3IP1 (eukaryotic translation initiation factor 3 subunit I pseudogene 1)
- PIP5K1B (phosphatidylinositol-4-phosphate 5-kinase type 1 beta)
- TMPRSS4 (transmembrane serine protease 4)
- TECRL (trans-2,3-enoyl-CoA reductase like)
- LOC102724001
- CICP17 (capicua transcriptional repressor pseudogene 17)
- TSPEAR (thrombospondin type laminin G domain and EAR repeats)
- ADCY8 (adenylate cyclase 8)
- CCDC59 (coiled-coil domain containing 59)
- SCEL (sciellin)
- RAB5CP2 (RAB5C, member RAS oncogene family pseudogene 2)
- CLMP (CXADR like cell adhesion molecule)
- ARPC5 (actin related protein 2/3 complex subunit 5)
- ZNF214 (zinc finger protein 214)
- PCBP2P3 (PCBP2 pseudogene 3)
- DISC2 (disrupted in schizophrenia 2)
